Organism: Homo sapiens
Source: miEAA, TransmiR Transcription factors precursor

microRNAs (1):
hsa-mir-4485

microRNA set: LRWD1
